Kinase: CAMK2A (calcium/calmodulin dependent protein kinase II alpha)
Species: Homo sapiens
Database: KEA3, PTMsigDB library
Content: substrates from PTMsigDB

Substrates (52):
- CD44 (CD44 molecule (IN blood group))
- DAGLA (diacylglycerol lipase alpha)
- SMAD2 (SMAD family member 2)
- RYR2 (ryanodine receptor 2)
- TH (tyrosine hydroxylase)
- CHAT (choline O-acetyltransferase)
- OPRM1 (opioid receptor mu 1)
- HSF1 (heat shock transcription factor 1)
- RRAD (RRAD, Ras related glycolysis inhibitor and calcium channel regulator)
- ITGB1 (integrin subunit beta 1)
- SLC1A3 (solute carrier family 1 member 3)
- PLCB3 (phospholipase C beta 3)
- VIM (vimentin)
- ESPL1 (extra spindle pole bodies like 1, separase)
- RCHY1 (ring finger and CHY zinc finger domain containing 1)
- ITGB1BP1 (integrin subunit beta 1 binding protein 1)
- FBXO43 (F-box protein 43)
- CDKN1B (cyclin dependent kinase inhibitor 1B)
- HRH1 (histamine receptor H1)
- MAPT (microtubule associated protein tau)
- ID1 (inhibitor of DNA binding 1)
- GRIA1 (glutamate ionotropic receptor AMPA type subunit 1)
- FLNA (filamin A)
- PPP1R14A (protein phosphatase 1 regulatory inhibitor subunit 14A)
- TCAP (titin-cap)
- SLN (sarcolipin)
- KCNJ11 (potassium inwardly rectifying channel subfamily J member 11)
- CAMK2A (calcium/calmodulin dependent protein kinase II alpha)
- STMN1 (stathmin 1)
- PLN (phospholamban)
- NCOR2 (nuclear receptor corepressor 2)
- NOX5 (NADPH oxidase 5)
- SLC6A4 (solute carrier family 6 member 4)
- CTNNB1 (catenin beta 1)
- GFPT1 (glutamine--fructose-6-phosphate transaminase 1)
- BECN1 (beclin 1)
- ITPKA (inositol-trisphosphate 3-kinase A)
- AKAP5 (A-kinase anchoring protein 5)
- HDAC5 (histone deacetylase 5)
- SNCA (synuclein alpha)
- ETS1 (ETS proto-oncogene 1, transcription factor)
- SPR (sepiapterin reductase)
- CARD11 (caspase recruitment domain family member 11)
- GRIN2B (glutamate ionotropic receptor NMDA type subunit 2B)
- NR1H2 (nuclear receptor subfamily 1 group H member 2)
- DLGAP1 (DLG associated protein 1)
- ETS2 (ETS proto-oncogene 2, transcription factor)
- SRF (serum response factor)
- GLO1 (glyoxalase I)
- ALOX5 (arachidonate 5-lipoxygenase)
- KIF3A (kinesin family member 3A)
- CLCN3 (Cl-/H+ antiporter 3)
